Organism: Homo sapiens
Source: Enrichr library PFOCR Pathways 2023
Set type: genes read from a pathway figure of a published paper
Resource: https://pfocr.wikipathways.org/

Genes (50):
- FZD4 (frizzled class receptor 4)
- DVL3 (dishevelled segment polarity protein 3)
- NFAT5 (nuclear factor of activated T cells 5)
- PLCB4 (phospholipase C beta 4)
- PRKCB (protein kinase C beta)
- ROCK1 (Rho associated coiled-coil containing protein kinase 1)
- PLCB3 (phospholipase C beta 3)
- TBL1X (transducin beta like 1 X-linked)
- LRP6 (LDL receptor related protein 6)
- CREBBP (CREB binding lysine acetyltransferase)
- SMAD4 (SMAD family member 4)
- PSEN1 (presenilin 1)
- FZD2 (frizzled class receptor 2)
- GSK3B (glycogen synthase kinase 3 beta)
- MMP7 (matrix metallopeptidase 7)
- WNT16 (Wnt family member 16)
- SFRP2 (secreted frizzled related protein 2)
- RAC3 (Rac family small GTPase 3)
- LRP5 (LDL receptor related protein 5)
- WNT5B (Wnt family member 5B)
- FZD7 (frizzled class receptor 7)
- TP53 (tumor protein p53)
- CCND1 (cyclin D1)
- FZD3 (frizzled class receptor 3)
- DKK1 (dickkopf Wnt signaling pathway inhibitor 1)
- CHD8 (chromodomain helicase DNA binding protein 8)
- PRICKLE1 (prickle planar cell polarity protein 1)
- FZD1 (frizzled class receptor 1)
- APC2 (APC regulator of Wnt signaling pathway 2)
- FZD6 (frizzled class receptor 6)
- MAPK9 (mitogen-activated protein kinase 9)
- WNT9A (Wnt family member 9A)
- CER1 (cerberus 1, DAN family BMP antagonist)
- WIF1 (Wnt inhibitory factor 1)
- WNT6 (Wnt family member 6)
- NLK (nemo like kinase)
- PRKACG (protein kinase cAMP-activated catalytic subunit gamma)
- WNT10A (Wnt family member 10A)
- EP300 (EP300 lysine acetyltransferase)
- PLCB2 (phospholipase C beta 2)
- WNT2B (Wnt family member 2B)
- WNT5A (Wnt family member 5A)
- NFATC2 (nuclear factor of activated T cells 2)
- TCF7L1 (transcription factor 7 like 1)
- APC (APC regulator of Wnt signaling pathway)
- TCF4 (transcription factor 4)
- CAMK2G (calcium/calmodulin dependent protein kinase II gamma)
- SENP2 (SUMO specific peptidase 2)
- NFATC4 (nuclear factor of activated T cells 4)
- SFRP1 (secreted frizzled related protein 1)

Set: PMC3931013 F3
Study: PMC3931013
